microRNA set: positive regulation of RNA biosynthetic process (GO:1902680)
Species: Rattus norvegicus
Database: miEAA, GO Annotations indirect mature

microRNAs (1):
- rno-miR-203a-3p
